# PF-562271

Organism: Homo sapiens
Source: Harmonizome dataset DGIdb Drug Targets 2026
Set type: drug
Association: protein-drug associations by data aggregation and curation
Measurement: association by data aggregation

Genes (104):
- CAMKK2 (calcium/calmodulin dependent protein kinase kinase 2)
- PTK2 (protein tyrosine kinase 2)
- MATK (megakaryocyte-associated tyrosine kinase)
- MAP3K10 (mitogen-activated protein kinase kinase kinase 10)
- PTK2B (protein tyrosine kinase 2 beta)
- TSSK1B (testis specific serine kinase 1B)
- MARK4 (microtubule affinity regulating kinase 4)
- CDC42BPA (CDC42 binding protein kinase alpha)
- SRPK1 (SRSF protein kinase 1)
- CSNK1G1 (casein kinase 1 gamma 1)
- PRKX (protein kinase cAMP-dependent X-linked catalytic subunit)
- CSNK1G2 (casein kinase 1 gamma 2)
- SIK2 (salt inducible kinase 2)
- HIPK4 (homeodomain interacting protein kinase 4)
- SGK2 (serum/glucocorticoid regulated kinase 2)
- HIPK2 (homeodomain interacting protein kinase 2)
- CAMK2D (calcium/calmodulin dependent protein kinase II delta)
- MARK2 (microtubule affinity regulating kinase 2)
- TBK1 (TANK binding kinase 1)
- BRSK1 (BR serine/threonine kinase 1)
- MELK (maternal embryonic leucine zipper kinase)
- PAK1 (p21 (RAC1) activated kinase 1)
- DAPK3 (death associated protein kinase 3)
- STK17A (serine/threonine kinase 17a)
- TNK2 (tyrosine kinase non receptor 2)
- CAMK2G (calcium/calmodulin dependent protein kinase II gamma)
- CSNK2A1 (casein kinase 2 alpha 1)
- PAK4 (p21 (RAC1) activated kinase 4)
- PKN2 (protein kinase N2)
- PRKACA (protein kinase cAMP-activated catalytic subunit alpha)
- HCK (HCK proto-oncogene, Src family tyrosine kinase)
- EPHA2 (EPH receptor A2)
- MARK3 (microtubule affinity regulating kinase 3)
- PRKCQ (protein kinase C theta)
- IRAK1 (interleukin 1 receptor associated kinase 1)
- MAP3K20 (mitogen-activated protein kinase kinase kinase 20)
- GRK5 (G protein-coupled receptor kinase 5)
- PRKCG (protein kinase C gamma)
- PDPK1 (3-phosphoinositide dependent protein kinase 1)
- MAP4K2 (mitogen-activated protein kinase kinase kinase kinase 2)
- LTK (leukocyte receptor tyrosine kinase)
- FRK (fyn related Src family tyrosine kinase)
- MAPK12 (mitogen-activated protein kinase 12)
- STK3 (serine/threonine kinase 3)
- ITK (IL2 inducible T cell kinase)
- MST1R (macrophage stimulating 1 receptor)
- MINK1 (misshapen like kinase 1)
- SLK (STE20 like kinase)
- PRKAA1 (protein kinase AMP-activated catalytic subunit alpha 1)
- GSK3A (glycogen synthase kinase 3 alpha)
- TAOK1 (TAO kinase 1)
- CLK2 (CDC like kinase 2)
- PLK4 (polo like kinase 4)
- MAP4K5 (mitogen-activated protein kinase kinase kinase kinase 5)
- PRKD2 (protein kinase D2)
- RPS6KA3 (ribosomal protein S6 kinase A3)
- IRAK4 (interleukin 1 receptor associated kinase 4)
- PRKD3 (protein kinase D3)
- FYN (FYN proto-oncogene, Src family tyrosine kinase)
- PRKCD (protein kinase C delta)
- MAP4K4 (mitogen-activated protein kinase kinase kinase kinase 4)
- MAPK9 (mitogen-activated protein kinase 9)
- CHEK2 (checkpoint kinase 2)
- AURKA (aurora kinase A)
- CDK7 (cyclin dependent kinase 7)
- RPS6KB1 (ribosomal protein S6 kinase B1)
- BLK (BLK proto-oncogene, Src family tyrosine kinase)
- ROCK1 (Rho associated coiled-coil containing protein kinase 1)
- LYN (LYN proto-oncogene, Src family tyrosine kinase)
- LRRK2 (leucine rich repeat kinase 2)
- AXL (AXL receptor tyrosine kinase)
- MAP2K2 (mitogen-activated protein kinase kinase 2)
- ROS1 (ROS proto-oncogene 1, receptor tyrosine kinase)
- MAPK10 (mitogen-activated protein kinase 10)
- CDK9 (cyclin dependent kinase 9)
- CLK4 (CDC like kinase 4)
- ROCK2 (Rho associated coiled-coil containing protein kinase 2)
- CDK5 (cyclin dependent kinase 5)
- NTRK2 (neurotrophic receptor tyrosine kinase 2)
- INSR (insulin receptor)
- IGF1R (insulin like growth factor 1 receptor)
- SRC (SRC proto-oncogene, non-receptor tyrosine kinase)
- GSK3B (glycogen synthase kinase 3 beta)
- LCK (LCK proto-oncogene, Src family tyrosine kinase)
- TYK2 (tyrosine kinase 2)
- CDK1 (cyclin dependent kinase 1)
- AURKB (aurora kinase B)
- BTK (Bruton tyrosine kinase)
- NTRK1 (neurotrophic receptor tyrosine kinase 1)
- RET (ret proto-oncogene)
- FLT4 (fms related receptor tyrosine kinase 4)
- JAK3 (Janus kinase 3)
- FLT1 (fms related receptor tyrosine kinase 1)
- FGFR3 (fibroblast growth factor receptor 3)
- FLT3 (fms related receptor tyrosine kinase 3)
- PDGFRB (platelet derived growth factor receptor beta)
- CDK2 (cyclin dependent kinase 2)
- MET (MET proto-oncogene, receptor tyrosine kinase)
- ALK (ALK receptor tyrosine kinase)
- FGFR1 (fibroblast growth factor receptor 1)
- JAK2 (Janus kinase 2)
- MAPK1 (mitogen-activated protein kinase 1)
- KDR (kinase insert domain receptor)
- YES1 (YES proto-oncogene 1, Src family tyrosine kinase)

Link: https://dgidb.org/results?searchType=drug&searchTerms=PF-562271
